Organism: Bos taurus
Source: Gene Ontology annotations
Aspect: cellular component
Evidence codes: IEA electronic annotation

Genes annotated directly (2):
- LAMB1 (laminin subunit beta 1): part of, IEA
- LAMA3 (laminin subunit alpha 3): part of, IEA

GO term: laminin-311 trimer
A laminin complex composed of alpha3, beta1 and gamma1 polypeptide chains.
Identifier: GO:0005611
Synonyms: laminin-311 complex; laminin-6 complex; laminin-6A complex
Parent terms: is a laminin trimer
